Organism: Drosophila melanogaster
Source: Alliance of Genome Resources curated wild-type expression

Genes expressed here (1):
- ths (thisbe): (third instar larval stage, RNA in situ) PMID:25958090

Structure: larval swarm cell
Somatic cell of the larval ovary that migrates from the anterior to the posterior of the ovary during larval development (Couderc et al., 2002; Irizarry and Stathopoulos, 2015). These are precursors to at least some of the cells of the peritoneal sheath (Slaidina et al., 2020).
Identifier: FBbt:00048543
Synonyms: SW
Parent terms: is a somatic precursor cell; is a female-specific anatomical entity; part of larval ovary
